Organism: Homo sapiens
Source: GeneSigDB
Tissue: Endometrial
Study organism: Human
Platform: affy_U133A
Source paper: PMID 15886297, Table11

Genes (35):
- EPHA7 (EPH receptor A7)
- LEF1 (lymphoid enhancer binding factor 1)
- NID1 (nidogen 1)
- SORBS1 (sorbin and SH3 domain containing 1)
- RGCC (regulator of cell cycle)
- RARRES1 (retinoic acid receptor responder 1)
- TPPP (tubulin polymerization promoting protein)
- FBLN2 (fibulin 2)
- NGFR (nerve growth factor receptor)
- SUSD4 (sushi domain containing 4)
- SLC4A8 (solute carrier family 4 member 8)
- PRR16 (proline rich 16)
- ALDH1A1 (aldehyde dehydrogenase 1 family member A1)
- BCL6 (BCL6 transcription repressor)
- CDA (cytidine deaminase)
- GAS1 (growth arrest specific 1)
- CLU (clusterin)
- GRK5 (G protein-coupled receptor kinase 5)
- TRDMT1 (tRNA aspartic acid methyltransferase 1)
- CCN2 (cellular communication network factor 2)
- IGFBP7 (insulin like growth factor binding protein 7)
- CEBPA (CCAAT enhancer binding protein alpha)
- TMEM158 (transmembrane protein 158)
- ALDH1A2 (aldehyde dehydrogenase 1 family member A2)
- DACH1 (dachshund family transcription factor 1)
- BMERB1 (bMERB domain containing 1)
- FAM131B (family with sequence similarity 131 member B)
- RPL3L (ribosomal protein L3 like)
- ABCG1 (ATP binding cassette subfamily G member 1)
- SPOCK3 (SPARC (osteonectin), cwcv and kazal like domains proteoglycan 3)
- DPYSL4 (dihydropyrimidinase like 4)
- TMEM59L (transmembrane protein 59 like)
- TMEM255A (transmembrane protein 255A)
- IFI6 (interferon alpha inducible protein 6)
- ITGA7 (integrin subunit alpha 7)

Signature: Endometrial_Takai05_36genes
Table 1. Epigenetically Silenced Genes in Ishikawa Cell * Fold increase after 5-Aza-CdR and SAHA treatment as defined by microarray analysis of mRNA of Ishikawa cells (mean of three experiments). † Fold increase after 5-Aza-CdR and SAHA treatment as defined by real-time RT-PCR in Ishikawa cells.
